# Thymic Emigrant cell:Blood

Organism: Homo sapiens
Source: Enrichr library CellMarker Augmented 2021
Set type: marker genes of a cell type
Resource: http://biocc.hrbmu.edu.cn/CellMarker/

Genes (98):
DOK2, TAGAP, HCLS1, CD48, PECAM1, AIF1, GMFG, LILRB2, LAIR1, NCF1B, C16orf54, SASH3, GIMAP2, LSP1, CTSS, DOCK8, GBP5, TNFRSF1B, GPR183, CD53, IL2RG, TNFSF8, IL16, GIMAP7, ITGB2,
RASAL3, SELPLG, CCR2, SELL, PIK3R5, TIPE2, ALOX5AP, CEACAM21, MNDA, ITGAM, CSF2RB, FCER1G, TRAF3IP3, CYTH4, C11orf21, DPEP2, GAPT, GIMAP4, GIMAP1, RCSD1, GPR65, FCGR3A, EVI2B, KLHL6, FGD2,
LCP2, CD84, JAML, LY86, PIK3CG, WDFY4, LST1, LAPTM5, MYO1G, IKZF1, NCF4, GIMAP8, ITGAL, NCKAP1L, BIN2, MYO1F, MPEG1, CYTIP, GVINP1, PARVG, CD300A, CD2, CD52, RNASE6, SLAMF6,
C1orf162, SNX20, NKG7, ARHGAP9, NCF1, ARHGAP30, FGR, AOAH, TYROBP, ITGAX, IL10RA, CD244, CD37, PLEK, ARHGAP25, ARHGAP15, PTPRC, GIMAP5, GIMAP6, SLA, SAMSN1, VNN2, PSTPIP1
